PFOCR Pathways 2023
Organism: Homo sapiens
Source: Enrichr
Each entry lists genes read from a pathway figure of a published paper.

GRN, BDNF, TFEB, M6PR, TMEM106B (PMC5772162 F2)
LYN, BCR, SYK, SRF, BTK, PTEN, MTOR (PMC3615463 F1)
KIT, SEMA3B, SEMA3F, ROBO1, ROBO2 (PMC2908764 F3)
SMAD3, SMAD4, CDK6, CDK4, MYC, CDC25A (PMC3615883 F1)
STAT3, HGF, MET, IGF1, GRB2, MTOR, EGFR, IGF1R (PMC5526580 F1)
PCNA, FAAP20, POLN, USP1, RAD18, REV1 (PMC3616148 F2)
IRS1, RHEB, IRS2, PTEN, TSC2, TSC1, GRB2, PDK1 (PMC3616322 F2)
ATF2, TRAF6, IRAK1, RAC1, IRAK4, GRB2, CD14, EGFR (PMC7958858 F2)
APC, CDK2, HJURP, CDK1, ECT2, CDC42 (PMC3616609 F2)
SOCS3, CD4, STAT3, STAT4, STAT6, GATA3, FOXP3, SOCS5 (PMC3616892 F6)
GLRA2, CBS, CFH, CHKA, HTT, MAK, FXN (PMC3618452 F3)
KL, CYLD, TRADD, FADD, TRAF2, MLKL (PMC6887687 F1)
LEF1, TIA1, CELF2, FAS, FASTK, CD44, HNRNPLL (PMC3621013 F5)
CXCL12, CXCR4, STAT3, HMGB1, TLR4 (PMC6220384 F1)
VANGL2, WNT11, CELSR1, WNT5A, DAAM1 (PMC3621569 F6)
SRC, MET, GRB2, MTOR, EGFR, FGFR3 (PMC3621754 F3)
CETP, TG, ABCB11, ABCA1, ATP8B1, ABCG1, LCAT, LDLR (PMC3622313 F1)
SRC, EGF, TRIO, CDK4, S100B, PDK1, CDC42, PDK2 (PMC3622753 F1)
EDA, MAL, RPE, PGP, GLA, GNE (PMC3623255 F2)
MAVS, NLRP3, TRIM25, IFNAR1, TLR3 (PMC3623797 F7)
CYP27A1, MAFG, CYP7B1, CYP7A1, CYP8B1, FGFR4 (PMC4589461 F1)
SRC, GSK3B, BAD, PTEN, IGF1R (PMC3929252 F1)
MLH1, XPO5, PIK3CA, HDAC2, BAX, ARID1A, TARBP2 (PMC3983448 F2)
HGS, SPRED1, MYC, SUFU, CCN2 (PMC3625859 F3)
BAD, PTEN, RAC1, MTOR, CDC42, MDM2 (PMC3626870 F4)
CD40, TRADD, TRAF3, TNF, TRAF2, RELB (PMC3627331 F1)
HSD3B7, CYP27A1, AKR1D1, GCA, CYP7B1, CYP8B1, BAAT (PMC3627549 F6)
SMS-PS, SMOX, AMD1, AMD1P2, SMS, SRM, SAT1 (PMC3627976 F1)
SMAD3, SMAD2, EGF, MTOR, EGFR (PMC3628025 F7)
SFRP4, APC, LRP6, LRP5, RSPO1, DKK1 (PMC4363231 F1)
LATS2, YAP1, LATS1, MST1, ELK1, EGFR (PMC5403593 F3)
LYN, CARD11, BCR, SYK, BTK (PMC3629761 F3)
LATS2, MAP3K4, TP53, TRPS1, F2, E2F7, NLK, ELK4 (PMC6079386 F14)
CEBPA, NPM1, TRA2B, ARHGEF5, GATA2 (PMC3630382 F9)
PCNA, MTA1, COP1, HDAC2, INO80, ATR, MDM2 (PMC3631012 F1)
G6PC1, PIGQ, GAPDH-PS15, FBP1, ALDOA, GAPDH, GPI (PMC3631177 F2)
FH, TH, SDHD, SDHB, SDHC, FLNB, SDHA (PMC5434646 F6)
TLR2, TLR1, MYD88, FBXO3, TRAF6, FBXL2, TRAF2, TLR4 (PMC3631463 F8)
SP1, JUN, MMP2, SP2, MMP9, FGF2, VEGFA (PMC3632399 F5)
RHEB, STRADA, PTEN, TSC2, TSC1 (PMC3632418 F1)
